regulation of inhibitory synapse assembly (GO:1905702)
Mus musculus, miEAA, GO Annotations indirect mature

microRNAs (27):
- mmu-miR-1b-5p
- mmu-miR-297b-3p
- mmu-miR-466m-3p
- mmu-miR-136-5p
- mmu-miR-467g
- mmu-miR-329-3p
- mmu-miR-466p-3p
- mmu-miR-466a-3p
- mmu-miR-466i-3p
- mmu-miR-3473c
- mmu-miR-466b-3p
- mmu-miR-1306-5p
- mmu-miR-362-3p
- mmu-miR-466c-3p
- mmu-miR-384-3p
- mmu-miR-3098-5p
- mmu-miR-466d-3p
- mmu-miR-204-5p
- mmu-miR-26a-5p
- mmu-miR-211-5p
- mmu-miR-3065-5p
- mmu-miR-466e-3p
- mmu-miR-466n-3p
- mmu-miR-466o-3p
- mmu-miR-466f-3p
- mmu-miR-34b-5p
- mmu-miR-343
